Hydrogenobaculum sp. Y04AAS1: curated Gene Ontology annotations
Source: UniProt-GOA
Evidence codes: EXP inferred from experiment; ISS sequence or structural similarity

4-hydroxythreonine-4-phosphate dehydrogenase activity (molecular function, GO:0050570)
- pdxA (4-hydroxythreonine-4-phosphate dehydrogenase): enables, ISS

ketol-acid reductoisomerase activity (molecular function, GO:0004455)
- ilvC (Ketol-acid reductoisomerase (NAD(P)(+))): enables, EXP PMID:25172159

cytoplasm (cellular component, GO:0005737)
- pdxA: located in, ISS
